Organism: Rattus norvegicus
Source: Rat Genome Database disease ontology annotations
Evidence codes: ISO sequence orthology

Genes annotated directly (1):
- Rad51c (RAD51 paralog C): ISO from ClinVar PMID:25741868

Disease: hereditary ovarian carcinoma
An ovary epithelial cancer that has developed in relatives of patients that have a history of ovarian carcinoma.
Identifier: DOID:6901
Synonyms: familial ovarian carcinoma
Parent terms: is a ovarian carcinoma
